Organism: Homo sapiens
Source: DisGeNET, all sources
Class: Disease or Syndrome

Score 0.3 or more (2):
APP APOE

Score below 0.1, mostly text-mined (4):
CSF2, LAMC2, CST3, PSEN1

Disease: Sporadic Cerebral Amyloid Angiopathy
UMLS: C0338582
